microRNA set: Rcc2
Species: Mus musculus
Database: miEAA, miRTarBase mature

microRNAs (1):
mmu-miR-149-5p
